Organism: Rattus norvegicus
Source: miEAA, GO Annotations indirect mature

microRNAs (4):
- rno-miR-27a-3p
- rno-miR-27b-3p
- rno-miR-34a-3p
- rno-miR-34a-5p

microRNA set: secretory columnal luminar epithelial cell differentiation involved in prostate glandular acinus development (GO:0060528)
